Organism: Gallus gallus
Source: Gene Ontology annotations
Aspect: biological process
Evidence codes: IBA biological aspect of ancestor; IEA electronic annotation; ISS sequence or structural similarity

Genes annotated directly (2):
- PIK3AP1 (phosphoinositide-3-kinase adaptor protein 1): involved in, ISS
- UNC93B1 (unc-93 homolog B1, TLR signaling regulator): involved in, IBA; IEA

GO term: toll-like receptor 7 signaling pathway
The series of molecular signals initiated by a ligand binding to the endolysosomal toll-like receptor 7.
Identifier: GO:0034154
Synonyms: TLR7 signaling pathway; toll-like receptor 7 signalling pathway
Parent terms: is a endolysosomal toll-like receptor signaling pathway
